# Disorders of protein plasma/amino-acid transport and metabolism

Organism: Homo sapiens
Source: Enrichr library PheWeb 2019
Set type: genes mapped to variants associated with a trait
Resource: http://pheweb.sph.umich.edu/

Genes (19):
SERPINA1 SERPINA10 PELP1 RARB OBP2B PCDH7 NRN1 MVB12A RASGRP3 SDK1 SUPT3H ENPP6 FBXW7 PLVAP PEX5L RTP4 PPP4R4 MXRA5 STK32B
